Organism: Homo sapiens
Source: DoRothEA, low-confidence levels D and E
Confidence scale: A (highest, curated) to E (lowest, predicted from motifs or co-expression)

Confidence E, positive mode of regulation (642):
ABHD13, ABRAXAS2, ABT1, ACTL6A, ACTR8, ADAT1, ADNP, AFG3L2, AGFG1, AGGF1, AIMP1, AIRIM, AKAP8, ALG11, ALG5, ALKBH2, ALKBH8, ANKRD49, ANXA7, AP1G1, AP3M1, AP4E1, AP5M1, APC, APEX1,
API5, AQR, AREL1, ARFGEF2, ARMC8, ASB7, ASB8, ASTE1, ATE1, ATMIN, ATP6V0A2, ATR, ATRN, ATXN1L, ATXN7L3B, BAG5, BAZ1B, BECN1, BMS1, BNIP2, BRAP, BRCC3, BRPF1, BTF3L4, C18orf21,
C5orf22, C6orf120, C6orf47, C6orf89, CBLL1, CCDC25, CCDC43, CCDC47, CCDC71, CCNC, CCNJ, CCT6A, CDC23, CDC40, CENPL, CEP76, CHAMP1, CHD8, CHD9, CHMP7, CHUK, CIAO1, CLINT1, CLP1, CLPX,
CNOT11, COA7, COG2, COG3, COIL, COMMD2, CPNE3, CPSF3, CPT2, CRNKL1, CSE1L, CSTF1, CSTF2, CTR9, CUL3, CUL4A, CUL5, DAZAP2, DBR1, DCAF4, DCLRE1B, DCTN5, DDX1, DDX18, DDX20,
DDX28, DDX42, DDX50, DDX52, DDX54, DHX15, DHX29, DHX33, DHX36, DHX57, DHX8, DHX9, DIMT1, DIS3, DKC1, DLAT, DNAJB14, DNAJC14, DNAJC16, DNAJC24, DNTTIP2, DPP8, DTD2, DYNC1LI1, EAF1,
EDEM1, EDRF1, EEF2KMT, EFCAB14, EIF1AD, EIF3A, EIF5, ENOX2, EPRS1, ERCC4, ESCO1, ESF1, EXO5, EXOC8, EXOSC2, EXOSC9, FAF2, FAM76A, FASTKD2, FASTKD3, FBXO21, FBXO38, FBXO4, FBXW2, FEN1,
FKTN, FRS2, FUBP3, G3BP1, GCC1, GFM1, GGNBP2, GLE1, GNPTAB, GOLGA5, GORAB, GORASP2, GOSR1, GPATCH11, GPN1, GPN2, GRPEL2, GSK3B, GSPT2, GTF2E1, GTF2H1, GTF2H2C, GTF2H3, GTF3C2, GTF3C3,
GTF3C4, GTPBP10, GUF1, GUK1, HAUS2, HAUS6, HDAC2, HEATR1, HECTD1, HIPK1, HNRNPUL2, HS2ST1, HSPA14, ICE1, IFT54, IMPACT, INO80, INTS10, INTS12, INTS14, INTS5, IPO9, IRAK4, IREB2, ITPRIPL2,
JKAMP, KANSL2, KBTBD4, KCTD18, KIAA0232, KIAA1143, KICS2, KIFBP, KLHL20, KPNA1, KPNA3, KRAS, KRR1, KTI12, LANCL1, LANCL2, LARP1, LARP7, LCMT2, LINS1, LLPH, LMBRD2, LRPPRC, LRR1, LRRC40,
LRRC58, LSG1, LTN1, LTV1, LYRM2, M6PR, MAK16, MAP10, MAPKAPK5, MARS2, MASP2, MBD4, MBLAC2, MBTPS2, MCCC2, MCM3AP, MCM9, MCPH1, MED1, MED14, MED26, METTL14, METTL16, METTL8, MFN1,
MIEF1, MIER3, MIOS, MIS18BP1, MOB1A, MOB4, MOCS3, MON1B, MPHOSPH10, MR1, MRM2, MRPS30, MTF1, MTIF2, MTMR6, MTOR, MTPAP, MTRR, NAA20, NANP, NARS1, NBN, NCBP2, NCOA4, NDC1,
NEU3, NFATC3, NFX1, NIF3L1, NIFK, NIP7, NKAPD1, NLN, NOC3L, NOL11, NOL9, NOM1, NOP9, NPAT, NRAS, NSMAF, NSUN2, NUCLEOLIN, NUDCD2, NUDT21, NUFIP1, NUP107, NUP133, NUP155, NUP160,
NUP205, NUP214, NUP43, NUP50, NUP54, NUP93, OBI1, OGFOD1, OPA1, ORC5, OSBPL11, OTUD6B, PALB2, PANK3, PARN, PAXIP1, PCGF6, PCYT1A, PDCD2, PDE12, PDIK1L, PES1, PEX11B, PFAS, PGGT1B,
PHAX, PIGBOS1, PIGM, PIGW, PIK3C3, PIK3R4, PIKFYVE, PITPNA, PLAA, PLPP6, PLRG1, PNO1, POLE3, POLR1B, POLR1F, POLR2B, POLR2D, POLR3C, POLR3F, POM121, POP1, PPAT, PPHLN1, PPP1R8, PPP4R3B,
PPP6C, PRDM4, PRKAA1, PRKAR2A, PRKDC, PRMT3, PRMT6, PROSER1, PRPF38B, PRPF4, PRPF40A, PSEN1, PSMC1, PSMC2, PSMD12, PSMD5, PSPC1, PWP1, PYROXD1, QRICH1, QRSL1, QTRT2, RAB22A, RABL3, RAD1,
RAD50, RAD54L2, RALGAPB, RAMAC, RANBP6, RARS1, RARS2, RBBP4, RBBP7, RBM12, RBM8A, RELCH, REST, REV3L, RFWD3, RFX5, RIOK2, RIOX1, RIPK1, RMC1, RMDN3, RMP64, RNF139, RNF141, RNF4,
RNF6, RNFT1, RPA1, RPL7L1, RPP14, RPRD1B, RPUSD2, RPUSD4, RREB1, RRN3, RRP15, RRP1B, RRS1, RSPH4A, RSPRY1, RTCB, RTF1, RTL6, SAAL1, SACM1L, SAR1B, SASH3, SCAF8, SCO1, SCYL3,
SDAD1, SEC23IP, SEC63, SEH1L, SELENOI, SENP1, SETD1B, SETD6, SETDB1, SF3A3, SFPQ, SFT2D2, SGPP1, SHLD2, SHQ1, SIKE1, SIN3A, SLC11A2, SLC25A17, SLC25A24, SLC25A46, SLC26A2, SLC30A5, SLC30A6, SLC39A9,
SLC67A2, SLC71A2, SLC7A6, SLFN5, SMARCE1, SMC3, SMCR8, SMG8, SMU1, SNIP1, SNRNP200, SNRNP40, SNX4, SOCS6, SP3, SPDL1, SPPL2A, SPRTN, SPTLC1, SRFBP1, SRP72, SRSF8, SS18, SSRP1, STAM,
STARD7, STYX, SUPT16H, SUPV3L1, SUZ12, SYNCRIP, TADA1, TADA2B, TAF2, TAF4B, TAF5L, TASOR2, TBCCD1, TBCEL, TBK1, TBL2, TBP, TERF2, TFAM, TFB2M, TFIP11, TGFBRAP1, TGS1, THAP12, THUMPD3,
TIGAR, TIGD2, TM9SF1, TM9SF2, TMEM192, TMEM209, TMEM248, TMEM41A, TMEM87A, TMEM9B, TMTC4, TMX1, TOE1, TOP2B, TOPBP1, TOR1A, TPR, TRAPPC10, TRAPPC11, TRAPPC13, TRAPPC8, TRIAP1, TRIM24, TRIM33, TRIM35,
TRIP12, TRMO, TRMT10C, TRMT5, TRMT6, TRMT61B, TSEN2, TSN, TSNAX, TSR1, TSSK4, TTPAL, TUBGCP3, TUBGCP5, TWNK, TXNDC9, TYW1, TYW2, TYW5, UBIAD1, UBLCP1, UBP1, UBR7, UBXN4, UEVLD,
UFL1, UGGT1, UHMK1, UMPS, UNC50, URB2, USP1, USP10, USP14, USP16, USP24, USP3, USP33, USP8, UTP14A, UTP14C, UTP15, UTP20, UTP23, UTP25, UTP3, VCPIP1, VHL, VMA12, VPS26A,
VPS26C, VPS33A, VPS4B, VTA1, WAPL, WASHC5, WDHD1, WDR12, WDR20, WDR3, WDR35, WDR36, WDR43, WDR74, WDR77, WDR82, WRN, XPO4, XRCC5, XRN2, YLPM1, YTHDF2, ZBTB2, ZBTB35, ZBTB39,
ZBTB6, ZDHHC24, ZFP3, ZIK1, ZNF101, ZNF155, ZNF180, ZNF197, ZNF200, ZNF264, ZNF275, ZNF287, ZNF3, ZNF317, ZNF324B, ZNF33A, ZNF398, ZNF41, ZNF430, ZNF440, ZNF441, ZNF45, ZNF480, ZNF507, ZNF584,
ZNF587B, ZNF629, ZNF669, ZNF689, ZNF699, ZNF77, ZNF770, ZNF778, ZNF800, ZNF813, ZNF845, ZNF92, ZNHIT6, ZSCAN12, ZSCAN16, ZSCAN25, ZSCAN29

Transcription factor: ZBTB24 (zinc finger and BTB domain containing 24)
